COLO679 SKIN
Homo sapiens, Enrichr library Cancer Cell Line Encyclopedia

Set type: genes highly expressed in a cancer cell line relative to other lines
Resource: https://portals.broadinstitute.org/ccle/home

Genes (209):
CHM, BCL2L13, RAPGEF4, LOC100505500, LINC00326, STAG3, BIN3, PIM3, CATSPERD, SOX5, ROPN1, TRMU, CRELD2, PLP1, ATP10B, BCL9, GJB1, NPY6RP, GRIK2, SLC18A1, ADCY1, ALG12, COL11A2, PRKAR1B, RCAN1,
DCSTAMP, BCAS3, KCNAB1, RLBP1, EGFEM1P, ANKRD7, EDNRB, SCRG1, SLC5A4, HTR7, GDF11, COPA, AMZ2P1, LAMA1, SNTG1, LOC285401, HTN1, TRIM48, LRRK2, OLIG2, IL1RAPL1, LOC100507642, LOC641518, CHL1-AS2, NRP2,
BIN3-IT1, FCER1G, EDN3, SLITRK2, TNFRSF4, HSPA6, LOC645591, PABPC5, PKNOX2, SCARF2, NHEG1, TMEM67, GATA4, SEMA3G, NPLOC4, CHL1, CPA2, ITGA10, S100A1, NEFH, CNIH3, THAP7, TBC1D16, EGR3, SNU13,
MCMDC2, STRA6, IGSF11, SOX8, TRAF1, C3AR1, PRSS33, DESI1, MRPS6, DAAM2, TBX1, TMEM255A, P2RX6, SYN3, TCN1, SERPINA3, ELMO2, YJEFN3, SLC13A3, SLC7A8, AKAP6, LOC386597, MC1R, LMF1, ANO4,
CADM4, GRIA4, LOC151121, SYNPO2L, TYR, MMP17, CPN1, TRIM51, PSMB4, PSTK, NPPC, LOC157273, ENTHD1, GAS7, MAF, ETV3, MYOZ2, LOC388780, MED15, ST8SIA1, MMP8, C10orf90, TSPAN11, ITGB3, NPAS1,
DLL3, FOXD3, BAALC, LAMA4, FMN2, UCN2, MPZ, CNTN4, SLC45A2, TRPM8, S100B, DNASE2B, PAX3, LOC100507039, LSAMP, COL9A3, SOX10, MUC7, HSD3B2, ACO2, HIC2, LYRM9, LOC339400, ZNF280A, DCT,
PHF5A, RELL1, TBXA2R, SORCS1, PPM1F, TAF7L, THBS2, TRMT2A, IL12RB2, EPHA3, ZFP57, LOC100133311, SCML4, DGKI, ARMC9, GNB1L, NPL, BIRC7, LOC100499467, CECR7, BBS5, MLANA, A2M, KIF17, VGF,
TYW5, APOLD1, LINC00520, ANKRD45, ACP5, LOC93432, PLN, PMP2, GPR155, RXRG, TRPM3, CA5BP1, CTLA4, IL24, KREMEN1, INPP5F, BAIAP2L2, ITGA9, IGSF8, KLHL22, ATP6V1E1, CLN8, FASTKD2, PMEL, SLC38A11,
OTUD7B, RGS5, NTRK1, GPM6B, GAPDHS, GPR3, ZFR2, NRG3, CAPN3
